Organism: Bos taurus
Source: Gene Ontology annotations
Aspect: cellular component
Evidence codes: IEA electronic annotation; ISS sequence or structural similarity

Genes annotated directly (4):
- CSF3R (colony stimulating factor 3 receptor): located in, IEA
- SCARB2 (scavenger receptor class B member 2): located in, IEA
- RAB11A (RAB11A, member RAS oncogene family): located in, ISS
- DYNC1LI1 (dynein cytoplasmic 1 light intermediate chain 1): located in, IEA

Further genes annotated to more specific terms (49):
A0A3Q1MSA6, AP2A2, AP2B1, AP2M1, AP2S1, APPL2, BoLA, CLEC4E, CORO1A, DNM2, E1BI37, EPS15, HVCN1, IFI47, INPP5B, LAMP1, LOC512672, MPEG1, OCRL, P13752, P13753, PIKFYVE, PIP4P1, PIP4P2, RAB11B,
RAB22A, RAB23, RAB31, RAB32, RAB38, RAB39A, RAB5A, RAB7A, RAB7B, RAB8A, RAB8B, RILP, SLC11A1, SLC15A2, SLC18A3, SLC48A1, SLC9A9, STON1, SYT7, TBC1D5, TLR2, TLR6, TYRP1, VAMP7

GO term: endocytic vesicle membrane
The lipid bilayer surrounding an endocytic vesicle.
Identifier: GO:0030666
Parent terms: is a cytoplasmic vesicle membrane; is a bounding membrane of organelle; part of endocytic vesicle
Child terms with annotated genes: clathrin-coated endocytic vesicle membrane (9); phagocytic vesicle membrane (41)
